Cell type: Macrophage, Lung, Pulmonary hypertension
Species: Mus musculus
Database: CellMarker 2.0
Cell Ontology: CL:0000235
Papers: Immunoglobulin-driven Complement Activation Regulates Proinflammatory Remodeling in Pulmonary Hypertension. American journal of respiratory and critical care medicine 2019 (PMID 31545648)
Tissue: Lung
Condition: Pulmonary hypertension

Marker genes (3):
- Ccl2 (C-C motif chemokine ligand 2): experiment (PMID 31545648)
- Cd68 (CD68 antigen): experiment (PMID 31545648)
- Csf2 (colony stimulating factor 2 (granulocyte-macrophage)): experiment (PMID 31545648)
